# lactase activity (GO:0000016)

Organism: Homo sapiens
Source: miEAA, GO Annotations indirect mature

microRNAs (1):
- hsa-miR-671-5p
